# ABO

Organism: Homo sapiens
Source: Harmonizome dataset Pathway Commons Protein-Protein Interactions
Set type: interacting protein
Association: protein-protein associations from low-throughput or high-throughput protein-protein interaction data
Measurement: association by data aggregation

ABO blood group (transferase A, alpha 1-3-N-acetylgalactosaminyltransferase; transferase B, alpha 1-3-galactosyltransferase). This gene encodes proteins related to the first discovered blood group system, ABO. Which allele is present in an individual determines the blood group. The 'O' blood group is caused by a deletion of guanine-258 near the N-terminus of the protein which results in a frameshift and translation of an almost entirely different protein. Individuals with the A, B, and AB alleles express glycosyltransferase activities that convert the H antigen into the A or B antigen. Other minor alleles have been found for this gene. [provided by RefSeq, Jul 2008] (NCBI Entrez Gene Database, 28)

Genes (117):
- ACTB (actin beta)
- ACTG1 (actin gamma 1)
- ACTN1 (actinin alpha 1)
- ACTN4 (actinin alpha 4)
- ANXA11 (annexin A11)
- ANXA6 (annexin A6)
- AP2B1 (adaptor related protein complex 2 subunit beta 1)
- AP3D1 (adaptor related protein complex 3 subunit delta 1)
- AP3S1 (adaptor related protein complex 3 subunit sigma 1)
- ARF1 (ARF GTPase 1)
- ARF5 (ARF GTPase 5)
- ARHGEF7 (Rho guanine nucleotide exchange factor 7)
- CAND1 (cullin associated and neddylation dissociated 1)
- CAPZA1 (capping actin protein of muscle Z-line subunit alpha 1)
- CD44 (CD44 molecule (IN blood group))
- CD46 (CD46 molecule)
- CD81 (CD81 molecule)
- CD9 (CD9 molecule)
- CDC42 (cell division cycle 42)
- CDC42BPB (CDC42 binding protein kinase beta)
- CDK1 (cyclin dependent kinase 1)
- CFL1 (cofilin 1)
- CHMP4B (charged multivesicular body protein 4B)
- CLDN3 (claudin 3)
- CLTC (clathrin heavy chain)
- CNN2 (calponin 2)
- COPB1 (coat protein complex I subunit beta 1)
- COPZ1 (coat protein complex I subunit zeta 1)
- CPNE1 (copine 1)
- CSE1L (chromosome segregation 1 like)
- CSK (C-terminal Src kinase)
- DNM2 (dynamin 2)
- DYNC1LI1 (dynein cytoplasmic 1 light intermediate chain 1)
- EML4 (EMAP like 4)
- EPB41L2 (erythrocyte membrane protein band 4.1 like 2)
- EZR (ezrin)
- FEN1 (flap structure-specific endonuclease 1)
- FLNA (filamin A)
- FLNB (filamin B)
- FLNC (filamin C)
- G3BP1 (G3BP stress granule assembly factor 1)
- GET4 (guided entry of tail-anchored proteins factor 4)
- HECW2 (HECT, C2 and WW domain containing E3 ubiquitin protein ligase 2)
- HLA-A (major histocompatibility complex, class I, A)
- HLA-B (major histocompatibility complex, class I, B)
- IFIT5 (interferon induced protein with tetratricopeptide repeats 5)
- IPO7 (importin 7)
- IQGAP1 (IQ motif containing GTPase activating protein 1)
- IQGAP2 (IQ motif containing GTPase activating protein 2)
- ITGA2 (integrin subunit alpha 2)
- ITGA3 (integrin subunit alpha 3)
- ITGA6 (integrin subunit alpha 6)
- ITGB1 (integrin subunit beta 1)
- ITGB4 (integrin subunit beta 4)
- KIF5B (kinesin family member 5B)
- KPNB1 (karyopherin subunit beta 1)
- LDHA (lactate dehydrogenase A)
- LRRC57 (leucine rich repeat containing 57)
- LRRFIP1 (LRR binding FLII interacting protein 1)
- MAGED2 (MAGE family member D2)
- MAP4 (microtubule associated protein 4)
- MARCKSL1 (MARCKS like 1)
- MSN (moesin)
- MX1 (MX dynamin like GTPase 1)
- MYH14 (myosin heavy chain 14)
- MYH9 (myosin heavy chain 9)
- MYL12A (myosin light chain 12A)
- MYL6 (myosin light chain 6)
- MYL6B (myosin light chain 6B)
- MYO1D (myosin ID)
- NAA15 (N-alpha-acetyltransferase 15, NatA auxiliary subunit)
- NACA (nascent polypeptide associated complex subunit alpha)
- PLEC (plectin)
- PLXNB2 (plexin B2)
- PRRC1 (proline rich coiled-coil 1)
- PTGFRN (prostaglandin F2 receptor inhibitor)
- RAB11A (RAB11A, member RAS oncogene family)
- RAB1A (RAB1A, member RAS oncogene family)
- RAB21 (RAB21, member RAS oncogene family)
- RAB5B (RAB5B, member RAS oncogene family)
- RAB5C (RAB5C, member RAS oncogene family)
- RAB7A (RAB7A, member RAS oncogene family)
- RAB8A (RAB8A, member RAS oncogene family)
- RABL6 (RAB, member RAS oncogene family like 6)
- RAC1 (Rac family small GTPase 1)
- RAC2 (Rac family small GTPase 2)
- RACK1 (receptor for activated C kinase 1)
- RALB (RAS like proto-oncogene B)
- RANGAP1 (Ran GTPase activating protein 1)
- RDX (radixin)
- RHOC (ras homolog family member C)
- RHOG (ras homolog family member G)
- RPRD1B (regulation of nuclear pre-mRNA domain containing 1B)
- SAMHD1 (SAM and HD domain containing deoxynucleoside triphosphate triphosphohydrolase 1)
- SARNP (SAP domain containing ribonucleoprotein)
- SEPTIN11 (septin 11)
- SEPTIN2 (septin 2)
- SEPTIN7 (septin 7)
- SEPTIN9 (septin 9)
- SLK (STE20 like kinase)
- SNX2 (sorting nexin 2)
- SPTAN1 (spectrin alpha, non-erythrocytic 1)
- SPTBN1 (spectrin beta, non-erythrocytic 1)
- SRP14 (signal recognition particle 14)
- SRP54 (signal recognition particle 54)
- SRP68 (signal recognition particle 68)
- SRP72 (signal recognition particle 72)
- SSRP1 (structure specific recognition protein 1)
- STX3 (syntaxin 3)
- TPD52 (tumor protein D52)
- TRAPPC3 (trafficking protein particle complex subunit 3)
- TRIM28 (tripartite motif containing 28)
- VPS4B (vacuolar protein sorting 4 homolog B)
- VSNL1 (visinin like 1)
- WASHC2C (WASH complex subunit 2C)
- WASHC3 (WASH complex subunit 3)
- WASHC4 (WASH complex subunit 4)

Link: http://www.ncbi.nlm.nih.gov/gene/28
